Cell type: Plasma cell, Bone marrow, Multiple myeloma
Species: Homo sapiens
Database: CellMarker 2.0
Cell Ontology: CL:0000786
Papers: Venetoclax sensitivity in multiple myeloma is associated with B-cell gene expression. Blood 2021 (PMID 33649772)
Tissue: Bone marrow
Condition: Multiple myeloma

Marker genes (5):
- CD38 (CD38 molecule): experiment (PMID 33649772)
- SDC1 (syndecan 1): reported as CD138; experiment (PMID 33649772)
- IL6R (interleukin 6 receptor): experiment (PMID 33649772)
- SLAMF7 (SLAM family member 7): experiment (PMID 33649772)
- CD28 (CD28 molecule): experiment (PMID 33649772)
